Organism: Homo sapiens
Source: Enrichr library GeDiPNet 2023
Set type: genes associated with a disease
Resource: http://gedipnet.bicnirrh.res.in/

Genes (19):
EIF4A3, PTCH1, DGCR2, MED12, TBX1, FLNA, DGCR6, COG1, COL11A2, COL11A1, ESS2, AMER1, DGCR8, MYMK, SOX9, EBF3, BMP2, COL2A1, RBM10

Gene set: Pierre-Robin Syndrome
